Gene list: PMC7958140-13073 2021 859 MOESM15 ESM.xlsx-Two fold-Phospho Down 2 Fold At 72Hpi Nucleic Acid Metabolism And RNA Processing
Species: Homo sapiens
Database: Enrichr library Rummagene signatures
Study: PMC7958140
Set type: gene sets mined from supplementary tables of open-access papers
Resource: https://rummagene.com/

Labelled down (347):
AAK1, ACLY, ACOX1, ADAR, ADD3, ADNP, AHCTF1, AHNAK, AHNAK2, AJUBA, AKAP1, AKAP12, AKAP13, AKT1S1, ALDH3A1, AMBRA1, ANP32B, AP3D1, APIP, ARPP19, ASPH, BABAM1, BAG3, BAZ1B, BCAM,
BCL10, BCLAF1, BMS1, BOD1L1, CAD, CALD1, CAMK2D, CAMK2G, CAP1, CAP2, CARMIL1, CAST, CCDC6, CCDC86, CDC20, CDK16, CDKN1A, CDKN1B, CDR2L, CDYL, CENPF, CHAMP1, CHMP3, CHMP7, CIAPIN1,
CLCC1, CLIP2, CNOT12, COIL, COPA, CPSF7, CSDE1, CTNNA2, CTR9, CUL4B, CUX1, DAP, DBR1, DDX10, DDX18, DDX21, DDX24, DENND1A, DENR, DHX15, DHX57, DICER1, DKC1, DLGAP4, DNM1L,
DOCK5, DSG2, DSN1, EHBP1, EHHADH, EIF1AD, EIF2S2, EIF4B, EIF4EBP1, ELAVL1, EML4, EPB41L1, EPS8, ERBB2, ERBIN, ESF1, ESYT2, EXOC7, FIP1L1, FLNA, FLNB, FOXA1, FOXK2, GGCX, GIT1,
GLYR1, GOLGA4, GTF2F1, GTF2I, GYS1, H1-10, H1-2, H1-4, H1-5, HABP4, HCFC1, HIRIP3, HMGA1, HMGCS1, HP1BP3, HSF1, HTATSF1, HUWE1, IBTK, IFRD2, IFT38, ILF3, INCENP, INTS1, IRS2,
KANSL2, KAT7, KDM2A, KIF13B, KIF21A, KIF4A, KIF4B, KMT2A, KRI1, KRT8, LAMTOR1, LARP4B, LBR, LEO1, LIG1, LIG3, LIMA1, LIMCH1, LLGL2, LMNA, LMNB1, LMNB2, LMO7, LRRC41, LRRFIP1,
LRWD1, LYAR, MACROH2A1, MAF1, MAGED2, MAP1B, MAP4, MAP4K4, MAP7D1, MAPK1, MARCKS, MARCKSL1, MEPCE, MIA3, MLPH, MORC2, MPHOSPH8, MTUS1, MYBBP1A, MYO18A, NBN, NCOA2, NCOR2, NDRG1, NDUFV3,
NF2, NIFK, NIPBL, NMD3, NMT1, NOL8, NOM1, NONO, NOP2, NOP56, NOP58, NOPCHAP1, NPM1, NSFL1C, NSRP1, NSUN2, NT5C, NTHL1, NUCKS1, NUCLEOLIN, OCIAD1, OTUD4, PAF1, PAICS, PAPOLG,
PAXX, PBRM1, PCM1, PDCL, PDS5A, PDS5B, PGAM1, PGAM4, PGRMC1, PHF3, PHKB, PHRF1, PLA2G4A, PNISR, PNN, POLR1G, POM121, POM121B, POM121C, PPFIA1, PPHLN1, PPP1R12A, PPP1R12B, PPP1R14A, PPP1R37,
PPP4R2, PRCC, PRP4K, PRPF3, PTGFRN, PTPN12, PUM3, PURB, PXN, RAB10, RAB11FIP1, RAD18, RAD9A, RAI1, RANBP2, RAPH1, RB1, RBBP8, RBL2, RBM10, RBM15, RBM15B, RBM39, REEP4, RETREG2,
RETREG3, RFC1, RHBDF2, RIF1, RNF103-CHMP3, RNF213, RPAP1, RPL12, RPL14, RPL4, RPLP0, RPLP0P6, RPLP2, RPP38, RPS6, RRAS, RRBP1, RREB1, RRM2, RRP1B, RSF1, RSL1D1, RTN2, SCAF1, SCAPER,
SCLY, SCRN2, SEC23IP, SERBP1, SHANK2, SHROOM3, SLAIN2, SLC4A2, SLC4A7, SMARCAD1, SMARCC1, SMC6, SPAG9, SPECC1, SPEN, SQSTM1, SRC, SRFBP1, SRRM1, SRRM2, SRSF6, STMN1, SUPT6H, SYNE1, SYNM,
TAF3, TARS1, TBC1D13, TBC1D5, TCP11L1, TERF2, TFDP1, TFDP3, TLN1, TMPO, TNS3, TOM1, TOR1AIP1, TP53BP1, TRIP12, UBAP2L, UBE2O, UBR4, UBTF, UCK2, UFD1, UGDH, UNG, WASHC2A, WASHC2C,
WDR26, WDR55, WDR62, WNK1, XRCC1, YTHDC2, ZC3H11A, ZC3H11B, ZC3H18, ZC3HC1, ZCCHC8, ZFHX3, ZFP91, ZFYVE19, ZMYND8, ZNF185, ZNF638, ZNF768, ZNF800, ZRANB2, ZSWIM8, ZYX
